tRNA (m2G10) methyltransferase complex
Dictyostelium discoideum, Gene Ontology annotations

A protein complex required for the methylation of the guanosine nucleotide at position 10 (m2G10) in tRNA. In S. cerevisiae, this complex consists of at least two subunits, Trm11p and Trm112p.

Identifier: GO:0043528
Parent terms: is a tRNA methyltransferase complex
Aspect: cellular component
Evidence codes: IBA biological aspect of ancestor; ISS sequence or structural similarity

Genes annotated directly (2):
- DDB_G0285489 (hypothetical protein): part of, IBA
- trmt11 (tRNA guanosine-2'-O-methyltransferase 11): part of, ISS
